# Vacuolar Myopathy

Organism: Homo sapiens
Source: Rat Genome Database disease ontology annotations
Evidence codes: IAGP association of genotype and phenotype

Genes annotated directly (4):
- CASQ1 (calsequestrin 1): IAGP from OMIM; IAGP from ClinVar PMID:25116801; IAGP from ClinVar PMID:25741868
- MCUR1 (mitochondrial calcium uniporter regulator 1): IAGP from ClinVar PMID:25741868
- STIM1 (stromal interaction molecule 1): IAGP from ClinVar PMID:25741868
- VMA21 (vacuolar ATPase assembly factor VMA21): IAGP from ClinVar PMID:25741868; IAGP from ClinVar PMID:28492532

Identifier: DOID:9005189
Synonyms: Autophagic vacuolar myopathy; CASQ1-RELATED CONDITION; Myopathy, Autophagic Vacuolar, Infantile-Onset; MYOPATHY DUE TO CALSEQUESTRIN AND SERCA1 PROTEIN OVERLOAD
Parent terms: is a muscular disease; is a lysosomal storage disease
